Disease: Sinoatrial Node Dysfunction and Deafness
Species: Rattus norvegicus
Database: Rat Genome Database disease ontology annotations
Identifier: DOID:9004852
Synonyms: SANDD
Parent terms: is a Bradycardia; is a Deafness
Evidence codes: ISO sequence orthology

Genes annotated directly (1):
- Cacna1d (calcium voltage-gated channel subunit alpha1 D): ISO from OMIM; ISO from ClinVar PMID:21131953
